Organism: Homo sapiens
Source: miEAA, NPInter mature

microRNAs (31):
- hsa-miR-33a-3p
- hsa-miR-217-5p
- hsa-miR-224-5p
- hsa-miR-30e-3p
- hsa-miR-30d-3p
- hsa-miR-708-3p
- hsa-miR-361-3p
- hsa-miR-152-3p
- hsa-miR-3139
- hsa-miR-186-3p
- hsa-miR-409-5p
- hsa-miR-33b-3p
- hsa-miR-223-3p
- hsa-miR-28-3p
- hsa-miR-758-3p
- hsa-miR-204-3p
- hsa-miR-199b-5p
- hsa-miR-208a-3p
- hsa-miR-205-5p
- hsa-miR-188-3p
- hsa-miR-27b-3p
- hsa-miR-499a-3p
- hsa-miR-211-3p
- hsa-miR-154-3p
- hsa-miR-208b-3p
- hsa-miR-199a-5p
- hsa-miR-19b-1-5p
- hsa-miR-379-3p
- hsa-miR-3666
- hsa-miR-6866-3p
- hsa-miR-30b-3p

microRNA set: CMC2
